POLYDACTYLY, POSTAXIAL
Homo sapiens, Enrichr library DisGeNET

Set type: genes associated with a disease
Resource: https://www.disgenet.org

Genes (31):
- CPLANE1 (ciliogenesis and planar polarity effector complex subunit 1)
- GDF1 (growth differentiation factor 1)
- UQCC2 (ubiquinol-cytochrome c reductase complex assembly factor 2)
- NKX2-6 (NK2 homeobox 6)
- CILK1 (ciliogenesis associated kinase 1)
- RANGAP1 (Ran GTPase activating protein 1)
- C2CD3 (C2 domain containing 3 centriole elongation regulator)
- CC2D2A (coiled-coil and C2 domain containing 2A)
- TBX1 (T-box transcription factor 1)
- MKKS (MKKS centrosomal shuttling protein)
- BBS12 (Bardet-Biedl syndrome 12)
- KIAA0586 (KIAA0586)
- CFC1 (cryptic, EGF-CFC family member 1)
- NKX2-5 (NK2 homeobox 5)
- RPGRIP1L (RPGRIP1 like)
- B9D2 (B9 domain containing 2)
- CRB2 (crumbs cell polarity complex component 2)
- DYNC2I1 (dynein 2 intermediate chain 1)
- HOXA@ (homeobox A cluster)
- PIK3R2 (phosphoinositide-3-kinase regulatory subunit 2)
- TMEM231 (transmembrane protein 231)
- WDR35 (WD repeat domain 35)
- GLI2 (GLI family zinc finger 2)
- TMEM237 (transmembrane protein 237)
- HNRNPK (heterogeneous nuclear ribonucleoprotein K)
- CFAP418 (cilia and flagella associated protein 418)
- KIF7 (kinesin family member 7)
- OFD1 (OFD1 centriole and centriolar satellite protein)
- ZBTB16 (zinc finger and BTB domain containing 16)
- GLI3 (GLI family zinc finger 3)
- GATA6 (GATA binding protein 6)
